# positive regulation of T cell mediated cytotoxicity directed against tumor cell target

Organism: Canis lupus familiaris
Source: Gene Ontology annotations
Aspect: biological process
Evidence codes: IEA electronic annotation

Any process that activates or increases the frequency, rate, or extent of T cell mediated cytotoxicity directed against a tumor cell target.

Genes annotated directly (1):
- SLC22A13 (solute carrier family 22 member 13): involved in, IEA

Identifier: GO:0002854
Synonyms: up regulation of T cell mediated cytotoxicity directed against tumor cell target; up-regulation of T cell mediated cytotoxicity directed against tumor cell target; upregulation of T cell mediated cytotoxicity directed against tumor cell target
Parent terms: is a positive regulation of T cell mediated cytotoxicity; is a positive regulation of T cell mediated immune response to tumor cell; is a regulation of T cell mediated cytotoxicity directed against tumor cell target
Regulates: positively regulates T cell mediated cytotoxicity directed against tumor cell target
